CD4-positive, alpha-beta T cell activation
Canis lupus familiaris, Gene Ontology annotations

The change in morphology and behavior of a CD4-positive, alpha-beta T cell resulting from exposure to a mitogen, cytokine, chemokine, cellular ligand, or an antigen for which it is specific.

Identifier: GO:0035710
Parent terms: is a alpha-beta T cell activation
Child terms with annotated genes: T-helper 1 cell activation (2); CD4-positive, alpha-beta T cell differentiation (24)
Aspect: biological process
Evidence codes: IEA electronic annotation

Genes annotated directly (3):
- CDH26 (cadherin 26): involved in, IEA
- RSAD2 (radical S-adenosyl methionine domain containing 2): involved in, IEA
- STOML2 (stomatin like 2): involved in, IEA

Further genes annotated to more specific terms (24):
TBX21, PDP2, IL6, NFKBIZ, IL12B, TOX, ENTPD7, ICOS, LY9, TMEM98, STAT4, AP3B1, HMGB1, MEN1, BATF, GATA3, A0A8I3Q4C9, SEMA4A, CTSV, MTOR, ASCL2, IL21, GPR183, KMT2A
